Organism: Homo sapiens
Source: Enrichr library GWAS Catalog 2025
Set type: genes mapped to variants associated with a trait
Resource: https://www.ebi.ac.uk/gwas

Genes (9):
ATP8A1, BEND4, CA10, CDH13, MPP4, PRUNE2, RDH10, RPL7, SHISA3

Gene list: ANTHRACYCLINE-INDUCED CARDIOTOXICITY IN EARLY BREAST CANCER
